# UUUCAGU

Organism: Rattus norvegicus
Source: miEAA, miRBase Seed family mature

microRNAs (3):
rno-miR-30a-3p, rno-miR-30d-3p, rno-miR-30e-3p
